# interkinetic nuclear migration

Organism: Macaca mulatta
Source: Gene Ontology annotations
Aspect: biological process
Evidence codes: IEA electronic annotation

The movement of the nucleus of the ventricular zone cell between the apical and the basal zone surfaces. Mitosis occurs when the nucleus is near the apical surface, that is, the lumen of the ventricle.

Genes annotated directly (2):
- HOOK3 (hook microtubule tethering protein 3): involved in, IEA
- PCM1 (pericentriolar material 1): involved in, IEA

Identifier: GO:0022027
Parent terms: is a nuclear migration; part of cell proliferation in forebrain
